microRNA set: CRIPT
Species: Homo sapiens
Database: miEAA, NPInter precursor

microRNAs (3):
- hsa-mir-122
- hsa-mir-148a
- hsa-mir-148b
